Organism: Homo sapiens
Source: ChEA3 tissue library, other lower GI
Content: genes co-expressed with the factor in samples of this tissue

Co-expressed genes (300):
PLEKHO2, KIF21B, SIRPA, MCAM, SMAP2, MYO1G, TNFRSF1B, HCLS1, GRB2, PIEZO1, WDR1, TLN1, FGD3, SLCO2A1, CYP26B1, GALNT18, STAB1, STAT5B, S1PR1, ARHGAP4, IL10RA, PREX1, ARPC2, PECAM1, IL4R,
RAC2, ARAP1, PFKFB3, ICAM1, VASP, PIK3R5, RNF19B, CSF2RB, ITGB2, TGFBR2, WBP1L, HCK, NACC2, STOM, FERMT3, ALDOA, MAN2B1, ITGA5, ILRUN, RAPGEF1, PHC2, ARHGAP9, SOCS3, RASSF5, SELP,
FLII, RNF112, FLT4, NOTCH1, CD53, CHST15, CXCL1, PLCB2, PPIF, NFKB1, GAS7, CSF1, NRROS, VSIR, THBS1, CSF1R, CD93, NCF4, PPP1R16B, PLAU, TNS1, PFN1, GIMAP1-GIMAP5, ARHGAP30, BHLHE40,
UBC, ACTG1, HSPG2, C1QB, PARVG, C3orf36, RHOB, THEMIS2, ARHGDIB, LILRB2, BCL2L2, PIK3AP1, ADH1B, PTPRE, ALKBH5, SLAMF1, INPP5D, B4GALT5, CTC-435M10.3, SQOR, PDE1B, SERPINE1, QSOX1, APOBR, LAPTM5,
DENND3, HLA-E, SRGN, GIMAP6, PLEC, STAT1, SH2B3, SH3TC1, LYN, SPI1, TNIP1, RASAL3, CORO1C, OAS3, KLF13, SVIL, TMIE, MAPKAPK2, ADGRE5, GLUL, CAP1, JAK3, CD14, CBX7, DLL4,
SUSD6, PSAP, DOCK2, SLA, STAT3, TYRP1, SIRPG, NRP2, ESYT2, TNFAIP3, POLG, HSPA1B, ALOX5, NFKBIA, EHBP1L1, CD163, CTSB, RASSF3, MGAT1, CHRDL2, ETS2, TRAF1, COL4A1, TXNDC5, TRAF3,
MFN2, VEGFA, JADE2, GMIP, TRAFD1, PGLYRP1, SERPINE2, GYG1, FLNA, ISY1-RAB43, INSIG1, DAB2IP, SENP3, HLA-B, COL4A2, CYTH4, ARHGAP25, HNRNPL, NOMO1, RALGDS, SYNPO, FOXK1, C1QC, PTTG1IP, PRKCB,
ABR, PIK3C2B, RP11-343C2.11, CTDSP2, ZC3H7B, IFNGR2, LCP1, C7, WWP2, MAFG, PLEK, NIBAN1, HDGF, ENO2, NBEAL2, HNRNPUL2-BSCL2, CTSZ, GRK2, ANXA6, HSPA7, TAGLN, PALM2AKAP2, KMT2D, SPNS2, RAB5IF,
IP6K1, ITPR1, UBE2Q1, TYMP, DHX38, ADD1, PTPRN, COTL1, FOXF1, ARRB2, VWFP1, TMEM176B, CPNE9, FUT7, ARHGEF11, ARHGEF1, HCG4P11, FAM219A, GCN1, SPTAN1, SBF1, MTA2, CERK, IGSF9B, LRRC32,
CFAP144P2, GRK5, MYO9B, PI4KA, SMG5, CMIP, DNAJC5, PTGIS, IKZF1, MARS1, IL7R, IRF9, CSRP1, ITPKB, ABL1, ARF3, SURF4, FGR, GOLGA3, RP11-47G11.2, CORO1A, TBC1D10C, MYO18A, DUSP1, STK40,
NUCB1, IL1B, C3AR1, PTX3, MSN, ACKR3, CCL19, LYVE1, C3, ITGAM, AC079325.6, HBEGF, FLNC, MRC1, TRPC4AP, TREML2, SUN2, CFB, ADAM8, CSF3R, ISCU, LTA, SELE, SCARF1, ATG2A,
SELPLG, MAU2, VSIG4, AKNA, SH2B2, PTK2B, EXT2, DDB1, GPR17, A2M, HYOU1, AQP1, MMP1, CACNA1H, WDFY4, EEF2, ZNF511-PRAP1, LRP10, GNB1, RIN3, TNFAIP1, CXCL6, REPIN1, SNX33, ITGA7

Transcription factor: STAT5A (signal transducer and activator of transcription 5A)
